Human adenovirus 11+34 fiber protein (gene: L5)
Homo sapiens, Enrichr library Virus-Host PPI P-HIPSTer 2020

Set type: human proteins that interact, or are predicted to interact, with a virus or viral protein
Resource: http://phipster.org/

Genes (31):
EP300, ARHGEF4, CFH, ATM, CFHR5, C4BPA, VCAM1, VSIG8, SRC, CD8A, SVEP1, APOH, ILK, CFHR1, CFHR2, SEZ6L2, SELP, BTNL2, ELAVL1, CXADR, BAG3, CSMD1, FN1, CSMD3, GRB2,
F13B, CD46, STAT3, CD55, BRCA1, STAT1
